# AUTOSOMAL RECESSIVE LIMB-GIRDLE MUSCULAR DYSTROPHY

Organism: Homo sapiens
Source: Enrichr library ClinVar 2025
Set type: genes associated with a disease
Resource: https://www.ncbi.nlm.nih.gov/clinvar/

Genes (27):
- DYSF (dysferlin)
- TRIM32 (tripartite motif containing 32)
- SGCG (sarcoglycan gamma)
- DAG1 (dystroglycan 1)
- TTR (transthyretin)
- POMGNT1 (protein O-linked mannose N-acetylglucosaminyltransferase 1 (beta 1,2-))
- CAPN3 (calpain 3)
- ANO5 (anoctamin 5)
- SGCA (sarcoglycan alpha)
- POMT1 (protein O-mannosyltransferase 1)
- TUBA1A (tubulin alpha 1a)
- SACS (sacsin molecular chaperone)
- LIMS2 (LIM zinc finger domain containing 2)
- TOR1AIP1 (torsin 1A interacting protein 1)
- SGCD (sarcoglycan delta)
- GMPPB (GDP-mannose pyrophosphorylase B)
- TRAPPC11 (trafficking protein particle complex subunit 11)
- SGCB (sarcoglycan beta)
- FKTN (fukutin)
- POPDC1 (popeye domain cAMP effector 1)
- FKRP (fukutin related protein)
- PLEC (plectin)
- POGLUT1 (protein O-glucosyltransferase 1)
- LMNA (lamin A/C)
- CRPPA (CDP-L-ribitol pyrophosphorylase A)
- TCAP (titin-cap)
- POMT2 (protein O-mannosyltransferase 2)
